Transcriptional Regulation By TP53 R-HSA-3700989
Homo sapiens, Enrichr library Reactome 2022

Set type: genes taking part in a curated pathway
Resource: https://reactome.org/download-data

Genes (354):
AGO1, AGO2, AGO3, AGO4, AIFM2, AKT1, AKT2, AKT3, APAF1, ARID3A, ARTN, ATM, ATRIP, AURKA, AURKB, BANP, BARD1, BAX, BBC3, BCL2L14, BCL6, BID, BIRC5, BLM, BNIP3L,
BRCA1, BRD1, BRD7, BRIP1, BRPF3, BTG2, CARM1, CASP1, CASP10, CASP2, CASP6, CCNA1, CCNA2, CCNB1, CCNE1, CCNE2, CCNG1, CCNH, CCNK, CCNT1, CCNT2, CDC25C, CDK1, CDK12, CDK13,
CDK2, CDK5, CDK5R1, CDK7, CDK9, CDKN1A, CDKN1B, CDKN2A, CHD3, CHD4, CHEK1, CHEK2, CNOT1, CNOT10, CNOT11, CNOT12, CNOT2, CNOT3, CNOT4, CNOT6, CNOT6L, CNOT7, CNOT8, CNOT9, COX14,
COX16, COX18, COX19, COX20, COX4I1, COX5A, COX5B, COX6A1, COX6B1, COX6C, COX7A2L, COX7B, COX7C, COX8A, CPAP, CRADD, CREBBP, CSNK2A2, CSNK2B, CTDP1, CYCS, DAXX, DDB2, DDIT4, DNA2,
DPEP3, DYRK2, E2F1, E2F4, E2F7, E2F8, EHMT1, EHMT2, ELL, ELOA, ELOA2, ELOB, ELOC, EP300, ERCC2, ERCC3, EXO1, FANCC, FANCD2, FANCI, FASN, FOS, GADD45A, GATAD2A, GATAD2B,
GDNF, GLS2, GNPDA1, GPX2, GSR, GTF2F1, GTF2F2, GTF2H1, GTF2H2, GTF2H3, GTF2H4, GTF2H5, HDAC1, HDAC2, HIPK1, HIPK2, HUS1, IGFBP3, ING3, ING5, JMY, JUN, KAT5, KAT6A, KMT5A,
L3MBTL1, LAMTOR1, LAMTOR2, LAMTOR3, LAMTOR4, LAMTOR5, LRPPRC, MAP2K6, MAPK11, MAPK14, MAPKAP1, MAPKAPK5, MDC1, MDM2, MDM4, MEAF6, MLH1, MLST8, MNAT1, MOV10, MPZ, MRE11, MSH2, MTA2, MTOR,
NDRG1, NELFA, NELFB, NELFCD, NELFE, NLRC4, NOC2L, NPM1, NUAK1, PCBP4, PCNA, PDPK1, PDZD2, PERP, PHF20, PIDD1, PIP4K2A, PIP4K2B, PIP4K2C, PIP4P1, PLAGL1, PLK2, PLK3, PMAIP1, PML,
PMS2, POLR1A, POLR1B, POLR2A, POLR2B, POLR2C, POLR2D, POLR2E, POLR2F, POLR2G, POLR2H, POLR2I, POLR2J, POLR2K, POLR2L, POU4F1, POU4F2, PPP1R13B, PPP1R13L, PPP2CA, PPP2CB, PPP2R1A, PPP2R1B, PPP2R5C, PRDM1,
PRDX1, PRDX2, PRDX5, PRELID1, PRELID3A, PRKAA1, PRKAA2, PRKAB1, PRKAB2, PRKAG1, PRKAG2, PRKAG3, PRMT1, PRMT5, PRR5, PTEN, RABGGTA, RABGGTB, RAD17, RAD50, RAD51D, RAD9A, RAD9B, RBBP4, RBBP7,
RBBP8, RBL1, RBL2, REXO2, RFC2, RFC3, RFC4, RFC5, RFFL, RGCC, RHEB, RHNO1, RICTOR, RMI1, RMI2, RNF34, RPA3, RPS27A, RPTOR, RRAD, RRAGA, RRAGB, RRAGC, RRAGD, RRM2B,
SCO1, SCO2, SERPINA2, SESN1, SESN2, SESN3, SETD9, SGK1, SLC38A9, SMYD2, SSRP1, STEAP3, STK11, SUPT16H, SUPT4H1, SUPT5H, SURF1, TACO1, TAF1, TAF10, TAF11, TAF12, TAF13, TAF15, TAF1L,
TAF2, TAF3, TAF4, TAF5, TAF6, TAF7, TAF7L, TAF9, TAF9B, TBP, TCEA1, TFDP1, TFDP2, TIGAR, TMEM219, TNFRSF10A, TNFRSF10B, TNFRSF10C, TNFRSF10D, TNRC6A, TNRC6B, TNRC6C, TOP3A, TOPBP1, TP53,
TP53AIP1, TP53BP2, TP53I3, TP53INP1, TP53RK, TP63, TP73, TPX2, TRIAP1, TSC1, TSC2, TTC5, TXN2, TXNRD1, UBA52, UBB, UBC, UBL4A, USP2, USP7, WRN, YWHAB, YWHAE, YWHAG, YWHAH,
YWHAQ, YWHAZ, ZNF385A, ZNF420
